distal arthrogryposis type 1A
Mus musculus, Alliance of Genome Resources disease annotations

A distal arthrogryposis type 1 that has material basis in heterozygous mutation in the TPM2 gene on chromosome 9p13.3.

Identifier: DOID:0111597
Synonyms: DA1A
Parent terms: is a autosomal dominant disease; is a distal arthrogryposis type 1
Evidence codes: IEA electronic annotation

Associated genes (2):
- Tpm2 (tropomyosin 2, beta): implicated via orthology, IEA based on TPM2 (Hsa)
- Mylpf (myosin light chain, phosphorylatable, fast skeletal muscle): implicated via orthology, IEA based on mylpfa (Dre)
